microRNA set: Rnase4
Species: Mus musculus
Database: miEAA, miRTarBase mature

microRNAs (2):
mmu-miR-3473c, mmu-miR-680
